Organism: Candidozyma auris
Source: Gene Ontology annotations
Aspect: cellular component
Evidence codes: IEA electronic annotation

Genes annotated directly (2):
- B9J08_002699: part of, IEA
- CJI97_002751: part of, IEA

GO term: vacuolar proton-transporting V-type ATPase, V1 domain
The V1 domain of a proton-transporting V-type ATPase found in the vacuolar membrane.
Identifier: GO:0000221
Synonyms: vacuolar hydrogen ion-transporting ATPase V1 domain
Parent terms: is a proton-transporting V-type ATPase, V1 domain; part of vacuolar proton-transporting V-type ATPase complex
